PFOCR Pathway Figure Associations 2024
Organism: Homo sapiens
Source: Harmonizome
Sets of genes/proteins extracted from pathway figures in research publications using optical character recognition, updated for 2024

## PMC2997602__F1
Signaling cascade of class I and IIa HDACs in the development of cardiac hypertrophy (Pathway Figure Optical Character Recognition, )
Genes: HDAC2, HDAC4, HDAC7, HDAC9, INPP5F, KLF4

## PMC2267252__F2
Apoptosis map (Pathway Figure Optical Character Recognition, )
Genes: BAX

## PMC3132733__F1
Pathway-Based Association Analyses Identified TRAIL Pathway for Osteoporotic Fractures (Pathway Figure Optical Character Recognition, )
Genes: CFLAR, FADD, TRAF3

## PMC3039931__F3
Inhibitory pathways in innate cells utilizing ITIM or "inhibitory" ITAM signaling pathways (Pathway Figure Optical Character Recognition, )
Genes: NASP, RHO, SIRPA, SYK, TEC

## PMC3109512__F3
Proposed role of CnPlc1 in pathogenicity-related signaling in C (Pathway Figure Optical Character Recognition, )
Genes: CAT, CS, GPR4, NRG1

## PMC2943518__F7
Diagram of a putative LPS-induced PTP/LITAF/TNF signaling pathway (Pathway Figure Optical Character Recognition, )
Genes: LITAF, PTP4A3, TLR2, TLR4

## PMC2737270__F1
Autophagy pathway and machinery.A (Pathway Figure Optical Character Recognition, )
Genes: ALG12, ALG5, ATG10, ATG12, ATG3, ATG7

## PMC2838200__F3
Proposed scheme for how macrophage-based nanoparticle drug delivery could affect disease outcomes in neurodegenerative disorders (Pathway Figure Optical Character Recognition, )
Genes: BDNF, GDNF, NGF

## PMC2806113__F6
Working model of TGFB actions in renal interstitial fibrogenesis (Pathway Figure Optical Character Recognition, )
Genes: MTOR, PAK2, TSC1

## PMC3244200__F4
Epithelial-mesenchymal transition (EMT)-related pathways (Pathway Figure Optical Character Recognition, )
Genes: CDH1, EGF, EGFR, FOS, JUN, SHH

## PMC3247287__F8
Profiling Insulin Like Factor 3 (INSL3) Signaling in Human Osteoblasts (Pathway Figure Optical Character Recognition, )
Genes: CTNNB1, PLCB3, RXFP2, SRC

## PMC2860204__F4
Integrin signalling at focal adhesions (Pathway Figure Optical Character Recognition, )
Genes: CRK, FYN, GAB1, GAB2, GRB2, SRC

## PMC3128772__F6
Cell signaling between rNSCs and hMSCs in coculture (Pathway Figure Optical Character Recognition, )
Genes: GFAP, HEY1, JAG1, NOTCH3, TGFB1

## PMC3000610__F6
Proposed working hypothesis (Pathway Figure Optical Character Recognition, )
Genes: SKI, SPHK1, SPHK2, TLR4

## PMC3068308__F5
TGFB signaling pathway (Pathway Figure Optical Character Recognition, )
Genes: SMAD2, SMAD3, SMAD4, SMAD7

## PMC2930673__F1
Cellular iron processing (Pathway Figure Optical Character Recognition, )
Genes: ABCB10, ABCB7, FES, PCBP1, TF

## PMC2964873__F1
The Siah2-HIF-FoxA2 axis in prostate cancer - new markers and therapeutic opportunities (Pathway Figure Optical Character Recognition, )
Genes: FOXA2, HES6, HIF1A, PLOD2, SIAH2, SOX9

## PMC3159175__F1
Multiple TYRO3-activated pathways signaling pathways converge with transcription or activation of MITF (reproduced from Mitra et al ()), an oncogenic transcription factor often dysregulated in malignant melanoma (Pathway Figure Optical Character Recognition, )
Genes: MITF, PAX3, SOX10, TYRO3

## PMC2769052__F9
Schematic representation of a potential mechanism of IFN-Gamma- and STAT3-dependent cell growth modulated by TSC2/mTOR signaling pathway (Pathway Figure Optical Character Recognition, )
Genes: IFNG, MTOR, STAT3, TSC2

## PMC2713013__F7
MICROBE SENSING, POSITIVE FEEDBACK LOOPS, AND THE PATHOGENESIS OF INFLAMMATORY DISEASES (Pathway Figure Optical Character Recognition, )
Genes: IL1B, IRAK1, IRAK4, MYD88, TRAF6

## PMC3073693__F4
Molecular pathways in dystonia (Pathway Figure Optical Character Recognition, )
Genes: ATF6, EIF2A, THAP1

## PMC2721253__F2
Modes of neurite growth inhibition of molecules expressed on CNS myelin and oligodendrocytes (Pathway Figure Optical Character Recognition, )
Genes: BMP2, BMP4, LINGO1, LMO4, MAG, RHO

## PMC3113807__F5
The Interplay between Protein L-Isoaspartyl Methyltransferase Activity and Insulin-Like Signaling to Extend Lifespan in Caenorhabditis elegans (Pathway Figure Optical Character Recognition, )
Genes: AKT1, AKT2, PCM1, PDK1, SGK1

## PMC3154417__F2
mTOR signaling pathway (Pathway Figure Optical Character Recognition, )
Genes: MTOR, PTEN, RHEB, RHO, TSC1, TSC2

## PMC3099728__F8
Molecular model of Foxo1 and IGF1/insulin regulation of osteocalcin expression (Pathway Figure Optical Character Recognition, )
Genes: FOXO1, IGF1, PTEN, RUNX2

## PMC3155407__F1
Murine model of the multiple actions to suppress immune surveillance of exosomes released from neoplastic cells (Pathway Figure Optical Character Recognition, )
Genes: CD14, CD4, FOXP3, JAK3

## PMC3081173__F4
Cell adhesion molecules nectins and associating proteins: Implications for physiology and pathology (Pathway Figure Optical Character Recognition, )
Genes: CDC42, RHOA, SPRY2, SRC, VTN

## PMC3227454__F2
Epidermal growth factor and aging: A signaling molecule reveals a new eye opening function (Pathway Figure Optical Character Recognition, )
Genes: EGF, EGFR, INS, INSR, KRI1, PDK1

## PMC2839454__F2
Too Old to Fight? Aging and its Toll on Innate Immunity (Pathway Figure Optical Character Recognition, )
Genes: CD14, RAC1, TLR1, TLR2

## PMC3243339__F8
Depiction of how D1 and c-Myc proteins regulate CDDP-induced cell death, with arrow indicating induction and hyphen (-. ) indicating inhibition (Pathway Figure Optical Character Recognition, )
Genes: BIRC5, NFKB1, NFKB2, RELA, RELB

